Organism: Homo sapiens
Source: Enrichr library Tabula Sapiens
Set type: marker genes of a cell type
Resource: https://tabula-sapiens-portal.ds.czbiohub.org/

Genes (100):
- RPL26 (ribosomal protein L26)
- SCGB1D1 (secretoglobin family 1D member 1)
- HSP90AA1 (heat shock protein 90 alpha family class A member 1)
- RPL15 (ribosomal protein L15)
- RPL29 (ribosomal protein L29)
- NACA (nascent polypeptide associated complex subunit alpha)
- RPL28 (ribosomal protein L28)
- RPS11 (ribosomal protein S11)
- RPS28 (ribosomal protein S28)
- CST1 (cystatin SN)
- RPL38 (ribosomal protein L38)
- RPL19 (ribosomal protein L19)
- AQP5 (aquaporin 5)
- B2M (beta-2-microglobulin)
- MT-ATP6 (mitochondrially encoded ATP synthase 6)
- MT-ND1 (mitochondrially encoded NADH dehydrogenase 1)
- RPS19 (ribosomal protein S19)
- RPLP1 (ribosomal protein lateral stalk subunit P1)
- PRR27 (proline rich 27)
- RPL18 (ribosomal protein L18)
- SLPI (secretory leukocyte peptidase inhibitor)
- RPL36 (ribosomal protein L36)
- RPS18 (ribosomal protein S18)
- LACRT (lacritin)
- RPL13A (ribosomal protein L13a)
- RPS14 (ribosomal protein S14)
- RPL11 (ribosomal protein L11)
- RPL5 (ribosomal protein L5)
- RPLP2 (ribosomal protein lateral stalk subunit P2)
- MT-CO1 (mitochondrially encoded cytochrome c oxidase I)
- RPS29 (ribosomal protein S29)
- RPL12 (ribosomal protein L12)
- RPL14 (ribosomal protein L14)
- RPL6 (ribosomal protein L6)
- MT-CYB (mitochondrially encoded cytochrome b)
- UBA52 (ubiquitin A-52 residue ribosomal protein fusion product 1)
- RPL21 (ribosomal protein L21)
- RPS27 (ribosomal protein S27)
- PIGR (polymeric immunoglobulin receptor)
- RPL23A (ribosomal protein L23a)
- LYZ (lysozyme)
- RPS7 (ribosomal protein S7)
- TPT1 (tumor protein, translationally-controlled 1)
- ZG16B (zymogen granule protein 16B)
- RPS27A (ribosomal protein S27a)
- SFRP1 (secreted frizzled related protein 1)
- RPS3 (ribosomal protein S3)
- RPS20 (ribosomal protein S20)
- MT-ND2 (mitochondrially encoded NADH dehydrogenase 2)
- RPS9 (ribosomal protein S9)
- MT-ND3 (mitochondrially encoded NADH dehydrogenase 3)
- RPL37A (ribosomal protein L37a)
- LCN1 (lipocalin 1)
- RPL3 (ribosomal protein L3)
- CST3 (cystatin C)
- RPL34 (ribosomal protein L34)
- RPS4X (ribosomal protein S4 X-linked)
- RPL35 (ribosomal protein L35)
- RPS16 (ribosomal protein S16)
- RPL9 (ribosomal protein L9)
- RPS15 (ribosomal protein S15)
- WFDC2 (WAP four-disulfide core domain 2)
- MT-CO2 (mitochondrially encoded cytochrome c oxidase II)
- RPL18A (ribosomal protein L18a)
- HTN1 (histatin 1)
- RPL41 (ribosomal protein L41)
- CST4 (cystatin S)
- AZGP1 (alpha-2-glycoprotein 1, zinc-binding)
- RPLP0 (ribosomal protein lateral stalk subunit P0)
- RPS8 (ribosomal protein S8)
- FTH1 (ferritin heavy chain 1)
- RPS3A (ribosomal protein S3A)
- RPS6 (ribosomal protein S6)
- RPL37 (ribosomal protein L37)
- RPS21 (ribosomal protein S21)
- RPS2 (ribosomal protein S2)
- FAU (FAU ubiquitin like and ribosomal protein S30 fusion)
- MT-ND4 (mitochondrially encoded NADH dehydrogenase 4)
- RPS15A (ribosomal protein S15a)
- RPS13 (ribosomal protein S13)
- GNAS (GNAS complex locus)
- RPS25 (ribosomal protein S25)
- SCGB2A1 (secretoglobin family 2A member 1)
- LTF (lactotransferrin)
- RPL7A (ribosomal protein L7a)
- RPL39 (ribosomal protein L39)
- OPRPN (opiorphin prepropeptide)
- MT-CO3 (mitochondrially encoded cytochrome c oxidase III)
- RPL35A (ribosomal protein L35a)
- RPL32 (ribosomal protein L32)
- RACK1 (receptor for activated C kinase 1)
- RPL27A (ribosomal protein L27a)
- RPS23 (ribosomal protein S23)
- MT-ND5 (mitochondrially encoded NADH dehydrogenase 5)
- PLA2G2A (phospholipase A2 group IIA)
- RPS24 (ribosomal protein S24)
- RPS5 (ribosomal protein S5)
- EEF1A1 (eukaryotic translation elongation factor 1 alpha 1)
- RPL8 (ribosomal protein L8)
- RPL30 (ribosomal protein L30)

Gene list: Eye-lacrimal Gland Functional Unit Cell
